Disease: male infertility
Species: Mus musculus
Database: Alliance of Genome Resources disease annotations
Description: The inability of the male to effect FERTILIZATION of an OVUM after a specified period of unprotected intercourse. Male sterility is permanent infertility.
Identifier: DOID:12336
Synonyms: male sterility; male sub-fertility; male subfertility
Parent terms: is a male reproductive system disease; is a infertility
Child terms with annotated genes: Sertoli cell-only syndrome (7); visceral heterotaxy 9 (1); visceral heterotaxy 10 (1); visceral heterotaxy 11 (1); spermatogenic failure (205); azoospermia (124); oligospermia (16); Asthenozoospermia (11); Teratozoospermia (15)
Evidence codes: IEA electronic annotation; TAS traceable author statement

Associated genes (29):
- Csnk2a2 (casein kinase 2, alpha prime polypeptide): implicated, TAS (Csnk2a2<tm1Dcs>) PMID:10471512
- Dnaaf5 (dynein, axonemal assembly factor 5): implicated, TAS (Dnaaf5<em1Slb>) PMID:37104040
- Cfap47 (cilia and flagella associated protein 47): implicated, TAS (Cfap47<em1Fzh>) PMID:33472045
- Rnf114 (ring finger protein 114): marker via orthology, IEA based on RNF114 (Hsa)
- Rr401: implicated, TAS (Rr401<em1Yushi>) PMID:36613635
- Cntrob (centrobin, centrosomal BRCA2 interacting protein): implicated via orthology, IEA based on Cntrob (Rno)
- Kit (Kit proto-oncogene receptor tyrosine kinase): implicated via orthology, IEA based on Kit (Rno)
- Drc5 (dynein regulatory complex subunit 5): implicated, TAS (Drc5<tm1a(KOMP)Wtsi>) PMID:28630322
- Bscl2 (BSCL2 lipid droplet biogenesis associated, seipin): implicated, TAS (Bscl2<tm1.1Gliu>) PMID:24778225
- Mthfr (methylenetetrahydrofolate reductase): implicated via orthology, IEA based on MTHFR (Hsa)
- Scnn1a (sodium channel, nonvoltage-gated 1 alpha): implicated via orthology, IEA based on Scnn1a (Rno)
- Cabyr (calcium binding tyrosine phosphorylation regulated): implicated, TAS (Cabyr<em1Osb>) PMID:27802166
- Adamts16 (ADAM metallopeptidase with thrombospondin type 1 motif 16): implicated via orthology, IEA based on Adamts16 (Rno)
- Gpx3 (glutathione peroxidase 3): marker via orthology, IEA based on Gpx3 (Rno)
- Capza3 (capping actin protein of muscle Z-line subunit alpha 3): marker via orthology, IEA based on CAPZA3 (Hsa)
- Fas (Fas cell surface death receptor): marker via orthology, IEA based on Fas (Rno)
- Fkbp6 (FK506 binding protein 6): implicated via orthology, IEA based on Fkbp6 (Rno)
- Cnot7 (CCR4-NOT transcription complex, subunit 7): marker via orthology, IEA based on Cnot7 (Rno)
- Cenpa (centromere protein A): implicated via orthology, IEA based on CSE4 (Sce)
- Plau (plasminogen activator, urokinase): marker via orthology, IEA based on Plau (Rno)
- Actl7a (actin-like 7a): implicated via orthology, IEA based on ACTL7A (Hsa)
- Cfap57 (cilia and flagella associated protein 57): implicated, TAS (Cfap57<em1Qsh>) PMID:36752199
- Tsga8 (testis specific gene A8): implicated, TAS (Tsga8<em1Ohbo>) PMID:33766931; TAS (Tsga8<em2Ohbo>) PMID:33766931
- Arl2bp (ADP-ribosylation factor-like 2 binding protein): implicated, TAS (Arl2bp<em1Visu>) PMID:31425546
- Spata16 (spermatogenesis associated 16): implicated, TAS (Spata16<em2Osb>) PMID:29065458
- Slc6a14 (solute carrier family 6 (neurotransmitter transporter), member 14): implicated via orthology, IEA based on SLC6A14 (Hsa)
- Ccdc146 (coiled-coil domain containing 146): implicated, TAS (Ccdc146<em1Cya>) PMID:38038747
- Smad1 (SMAD family member 1): marker via orthology, IEA based on Smad1 (Rno)
- Txndc8 (thioredoxin domain containing 8): marker via orthology, IEA based on TXNDC8 (Hsa)

Further genes annotated to more specific terms (250):
Pnldc1 Gm10096 Cfap91 Brdt Ssxb10 Tex15 Spink2 Gm20824 Xrcc2 Nupr1 Tdrkh Esrrb Cfap65 Gm20890 Cylc1 Fancm Spef2 Shoc1 Gm35134 Cfap61 Cdc34 Gm20888 Ercc1 Gm29866 Gm21739
Gm21173 Tekt3 Taf4b Gm5169 M1ap Capstert Gm5935 Spata20 Sycp3 Terb2 Sly Ccdc34 Gm10147 Sun5 Gm29564 Msh5 Cdc34b Gm10058 Agfg1 Gm21497 Nanos1 Gm4297 Gm28827 Mast4 1700040F15Rik
Hsp90b1 Gm21861 Catsper1 Ccdc188 Ube2g1 Gm29110 Cfap45 Ptprs Iqcn Ccdc62 Cfap54 Spag17 Ssxb6 Aurkc Usp9y Wdr19 Isyna1 Dmrt2 Ssxb16 Gm20838 Gm14632 Yipf5 Gm4836 Cfap58 Stk33
Rbbp7 Mov10l1 3830403N18Rik Ssxb14 Ptprf Cfap69 Gm20792 Esrrg Cdc42bpg Cfap221 Gm21094 Pmfbp1 Ssxb13 Drc1 Gm21258 Gm10230 Dzip1 Zmynd15 Gm21488 Gm1993 Zfp622 Armc2 Gm28102 Gm5168 Cftr
Gm28891 Gm10488 Tdrd9 Cfap44 Ppp2r3c Ppp4c Gm29582 Poc1b Tex11 Gm21996 Ddx3y Gm28553 Slx Spata22 Ssxb3 Ptprd Catip Ndst3 Nr5a1 Ct55 Fbxo43 Ift74 Gm14819 Ssxa1 Tex14
Fsip2 Spaca1 Cfap206 Acr Gm21294 Cfap251 Cldn2 Ssxb8 Lrrc23 Ak7 Dynlt2b Armc12 Rbbp4 Gopc Gm28998 Actl9 Gm2012 Gm28870 Yipf7 Gm20911 Gm21760 Rpl10l Gm21117 Gm20820 Dnhd1
Mlx Cdc42bpb Dnah10 Gm10486 Mns1 Zswim7 Gm21095 Sart3 Gm6121 Sycp2 Pdha2 Mei1 Dnah17 Taf7l Meiob Septin12 Ggn Cep112 Ube2r2 Stag3 Tsga10 Ssxb15 Sohlh1 Snrpa1 Dpy19l2
Dmc1 Ssxb1 Cfap70 Gm20817 Syce1 Msh4 Qrich2 Scaper Gm28576 Gm29276 1700013H16Rik Gm21209 Klhl10 Septin4 Esrra Atg4d Gm10487 Gm21865 Terb1 Gm14525 Nup210l Gm20843 Dnah12 Ttc21a Ak9
Ddx3x Slc26a8 Ndst1 Cfap52 Dnah2 Fshb Cfap43 Xlr Hnrnpl Dnah1 Gm20736 Dnali1 Ssxb5 Ccdc157 Gm30737 Akap3 Zpbp Adgrg2 Gm5934 Cdc42bpa Ndst4 Ccin Gm2030 Gm31571 Ttc29
Rnf212 Kcnu1 Bckdk Rnf212b Taf7 Gm21256 Gm28897 Gm21518 Ssxb9 Srsf6 Gm28510 Ccdc159 Gm29554 Ndst2 Gm20937 Kash5 Gm773 Usp26 Gm21858 Plcz1 D1Pas1 Gm28919 4930447C04Rik Gm28961 Dnah8
